# positive regulation of receptor internalization

Organism: Homo sapiens
Source: Gene Ontology annotations
Aspect: biological process
Evidence codes: IBA biological aspect of ancestor; IDA direct assay; IEA electronic annotation; IMP mutant phenotype; ISS sequence or structural similarity

Any process that activates or increases the frequency, rate or extent of receptor internalization.

Genes annotated directly (20):
- EGF (epidermal growth factor): involved in, IDA (has input EGFR) PMID:22732145
- ARRB2 (arrestin beta 2): involved in, IMP PMID:22457824; IEA
- ANGPT1 (angiopoietin 1): involved in, IDA PMID:19424712
- VEGFA (vascular endothelial growth factor A): involved in, IDA (has input UniProtKB:P35918) PMID:20660291
- GREM1 (gremlin 1, DAN family BMP antagonist): involved in, IEA; ISS (has input UniProtKB:P35918) PMID:9660951
- HAMP (hepcidin antimicrobial peptide): involved in, IDA (has input SLC40A1) PMID:15514116
- FMR1 (fragile X messenger ribonucleoprotein 1): involved in, IDA PMID:25561520
- CD63 (CD63 molecule): involved in, IMP PMID:23632027
- INSR (insulin receptor): involved in, IDA PMID:25401701
- SFRP4 (secreted frizzled related protein 4): involved in, IDA PMID:16151791
- AHI1 (Abelson helper integration site 1): involved in, ISS
- WNT3A (Wnt family member 3A): involved in, IDA PMID:16890161
- NTF3 (neurotrophin 3): involved in, IDA (has input NTRK3) PMID:23027130
- SELE (selectin E): involved in, IDA PMID:9312078
- PCSK9 (proprotein convertase subtilisin/kexin type 9): involved in, IDA (has input LDLR) PMID:17328821
- ARRB1 (arrestin beta 1): involved in, IMP PMID:22457824; IEA
- PICK1 (protein interacting with PRKCA 1): involved in, ISS; IBA
- MAGI2 (membrane associated guanylate kinase, WW and PDZ domain containing 2): involved in, IDA (has input ADRB1) PMID:11526121
- TBC1D5 (TBC1 domain family member 5): involved in, IMP PMID:22354992
- ATAD1 (ATPase family AAA domain containing 1): involved in, ISS; IEA

Genes annotated directly: involved in, IEA (5):
PLCG2, AP2M1, SYK, DRD2, DTNBP1

Shown not to apply (1):
- GH1 (growth hormone 1): involved in, IDA PMID:9360546

Complexes and other annotated entities (1):
- Amyloid-beta protein 42 oligomeric complex: involved in, IDA (occurs in hippocampal neuron; has input UniProtKB:P19490; occurs in hippocampal neuron; has input UniProtKB:P19491; has input UniProtKB:P19492) PMID:20032460; IDA (has input PRNP) PMID:23386614; IMP (has input LRP1) PMID:23386614

Further genes annotated to more specific terms (4):
- APP (amyloid beta precursor protein)
- APLN (apelin)
- APLNR (apelin receptor)
- APELA (apelin receptor early endogenous ligand)

Identifier: GO:0002092
Synonyms: up regulation of receptor internalization; up-regulation of receptor internalization; upregulation of receptor internalization
Parent terms: is a regulation of receptor internalization; is a positive regulation of receptor-mediated endocytosis
Regulates: positively regulates receptor internalization
Child terms with annotated genes: positive regulation of G protein-coupled receptor internalization (4)
